# calcified brain

Organism: Mus musculus
Source: Mouse Genome Informatics, Mammalian Phenotype annotations of single-gene genotypes

pathologic deposition of calcium salts in the brain

Genes whose perturbation gives this phenotype (2):
- Myorg (myogenesis regulating glycosidase (putative)): Myorg<em#Zqx>/Myorg<em#Zqx> PMID:29910000
- Slc20a2 (solute carrier family 20, member 2): Slc20a2<tm1a(EUCOMM)Wtsi>/Slc20a2<tm1a(EUCOMM)Wtsi> PMID:23934451

Identifier: MP:0030014
Parent terms: is a abnormal brain morphology
